ES6
Homo sapiens, Harmonizome dataset Sanger Dependency Map Cancer Cell Line Proteomics

Link: https://cellmodelpassports.sanger.ac.uk/passports/SIDM00262
Set type: cell line
Association: gene-cell line associations by differential expression of genes across cell lines
Measurement: protein expression by mass spectrometry

Higher abundance (98):
- ABT1 (activator of basal transcription 1)
- ACTR10 (actin related protein 10)
- ADAMTS12 (ADAM metallopeptidase with thrombospondin type 1 motif 12)
- ADPGK (ADP dependent glucokinase)
- AHCYL1 (adenosylhomocysteinase like 1)
- AHSG (alpha 2-HS glycoprotein)
- AMPH (amphiphysin)
- APMAP (adipocyte plasma membrane associated protein)
- APOO (apolipoprotein O)
- ARID2 (AT-rich interaction domain 2)
- ATP11C (ATPase phospholipid transporting 11C (ATP11C blood group))
- BCL7C (BAF chromatin remodeling complex subunit BCL7C)
- BET1 (Bet1 golgi vesicular membrane trafficking protein)
- BSG (basigin (Ok blood group))
- CEBPB (CCAAT enhancer binding protein beta)
- CHAF1B (chromatin assembly factor 1 subunit B)
- CIZ1 (CDKN1A interacting zinc finger protein 1)
- CLCC1 (chloride channel CLIC like 1)
- CLGN (calmegin)
- CNPY2 (canopy FGF signaling regulator 2)
- COLGALT2 (collagen beta(1-O)galactosyltransferase 2)
- CYBRD1 (cytochrome b reductase 1)
- DDX23 (DEAD-box helicase 23)
- DHX30 (DExH-box helicase 30)
- DHX9 (DExH-box helicase 9)
- DNAJC10 (DnaJ heat shock protein family (Hsp40) member C10)
- DNAJC19 (DnaJ heat shock protein family (Hsp40) member C19)
- DTNBP1 (dystrobrevin binding protein 1)
- EFTUD2 (elongation factor Tu GTP binding domain containing 2)
- ELAVL1 (ELAV like RNA binding protein 1)
- ELMOD2 (ELMO domain containing 2)
- EPB41L2 (erythrocyte membrane protein band 4.1 like 2)
- EXOC5 (exocyst complex component 5)
- FLNC (filamin C)
- GTF3C1 (general transcription factor IIIC subunit 1)
- GTF3C3 (general transcription factor IIIC subunit 3)
- GXYLT1 (glucoside xylosyltransferase 1)
- HACD3 (3-hydroxyacyl-CoA dehydratase 3)
- HMGA2 (high mobility group AT-hook 2)
- HMOX2 (heme oxygenase 2)
- HSCB (HscB mitochondrial iron-sulfur cluster cochaperone)
- IGF2BP1 (insulin like growth factor 2 mRNA binding protein 1)
- JPH1 (junctophilin 1)
- KHK (ketohexokinase)
- LMAN2L (lectin, mannose binding 2 like)
- LONP2 (lon peptidase 2, peroxisomal)
- M6PR (mannose-6-phosphate receptor, cation dependent)
- MAN2A1 (mannosidase alpha class 2A member 1)
- ME2 (malic enzyme 2)
- MGME1 (mitochondrial genome maintenance exonuclease 1)
- MIR3179-1 (microRNA 3179-1)
- MTA3 (metastasis associated 1 family member 3)
- MYL6B (myosin light chain 6B)
- NCBP1 (nuclear cap binding protein subunit 1)
- NDUFAF7 (NADH:ubiquinone oxidoreductase complex assembly factor 7)
- NFKB2 (nuclear factor kappa B subunit 2)
- NOL9 (nucleolar protein 9)
- NUP205 (nucleoporin 205)
- NUP88 (nucleoporin 88)
- NUP93 (nucleoporin 93)
- OSBPL8 (oxysterol binding protein like 8)
- P4HA1 (prolyl 4-hydroxylase subunit alpha 1)
- PBRM1 (polybromo 1)
- PBXIP1 (PBX homeobox interacting protein 1)
- PELP1 (proline, glutamate and leucine rich protein 1)
- PHIP (PHIP subunit of CUL4-Ring ligase complex)
- PIPOX (pipecolic acid and sarcosine oxidase)
- POLR2D (RNA polymerase II subunit D)
- RAB21 (RAB21, member RAS oncogene family)
- RBM45 (RNA binding motif protein 45)
- RCN2 (reticulocalbin 2)
- RNF2 (ring finger protein 2)
- RSF1 (remodeling and spacing factor 1)
- SHMT2 (serine hydroxymethyltransferase 2)
- SLC16A3 (solute carrier family 16 member 3)
- SLC25A13 (solute carrier family 25 member 13)
- SLC9D1 (solute carrier family 9 member D1)
- SMARCB1 (SWI/SNF related BAF chromatin remodeling complex subunit B1)
- SMARCC2 (SWI/SNF related BAF chromatin remodeling complex subunit C2)
- SMARCD1 (SWI/SNF related BAF chromatin remodeling complex subunit D1)
- SNRNP40 (small nuclear ribonucleoprotein U5 subunit 40)
- SNX18 (sorting nexin 18)
- SPIN1 (spindlin 1)
- SPNS1 (SPNS lysolipid transporter 1, lysophospholipid)
- SRSF9 (serine and arginine rich splicing factor 9)
- SUPV3L1 (Suv3 like RNA helicase)
- TFAM (transcription factor A, mitochondrial)
- TFCP2 (transcription factor CP2)
- TMCO1 (transmembrane and coiled-coil domains 1)
- TMX3 (thioredoxin related transmembrane protein 3)
- TOP1 (DNA topoisomerase I)
- TPBG (trophoblast glycoprotein)
- TRA2B (transformer 2 beta homolog)
- TYSND1 (trypsin like peroxisomal matrix peptidase 1)
- VPS37C (VPS37C subunit of ESCRT-I)
- WDR18 (WD repeat domain 18)
- ZC3HAV1L (ZC3HAV1 like)
- ZMYND8 (zinc finger MYND-type containing 8)

Lower abundance (98):
- NIT2 (nitrilase family member 2)
- CTTNBP2NL (CTTNBP2 N-terminal like)
- EIF2B1 (eukaryotic translation initiation factor 2B subunit alpha)
- GALT (galactose-1-phosphate uridylyltransferase)
- SHTN1 (shootin 1)
- TBC1D5 (TBC1 domain family member 5)
- LOC646034
- TMSB10 (thymosin beta 10)
- CUL5 (cullin 5)
- PAPOLA (poly(A) polymerase alpha)
- PNP (purine nucleoside phosphorylase)
- GRHPR (glyoxylate and hydroxypyruvate reductase)
- TRAJ9 (T cell receptor alpha joining 9)
- TXNDC9 (thioredoxin domain containing 9)
- PROX1 (prospero homeobox 1)
- UBE2S (ubiquitin conjugating enzyme E2 S)
- YWHAZ (tyrosine 3-monooxygenase/tryptophan 5-monooxygenase activation protein zeta)
- MAEA (macrophage erythroblast attacher, E3 ubiquitin ligase)
- HMBS (hydroxymethylbilane synthase)
- FMNL2 (formin like 2)
- HECTD1 (HECT domain E3 ubiquitin protein ligase 1)
- EWSR1 (EWS RNA binding protein 1)
- C1orf122 (chromosome 1 open reading frame 122)
- PPL (periplakin)
- GDPD3 (glycerophosphodiester phosphodiesterase domain containing 3)
- UBE3A (ubiquitin protein ligase E3A)
- FANCA (FA complementation group A)
- FAHD2A (fumarylacetoacetate hydrolase domain containing 2A)
- ARF6 (ARF GTPase 6)
- DPP3 (dipeptidyl peptidase 3)
- EXOSC7 (exosome component 7)
- GINS4 (GINS complex subunit 4)
- TFG (trafficking from ER to golgi regulator)
- PRKAB1 (protein kinase AMP-activated non-catalytic subunit beta 1)
- CD44 (CD44 molecule (IN blood group))
- APP (amyloid beta precursor protein)
- TRADD (TNFRSF1A associated via death domain)
- LOC105376797
- TSLIG3B (tRNA splicing ligase complex subunit 3B)
- TIMM22 (translocase of inner mitochondrial membrane 22)
- RABGGTB (Rab geranylgeranyltransferase subunit beta)
- BRCC3 (BRCA1/BRCA2-containing complex subunit 3)
- CDV3 (CDV3 homolog)
- CDKN2C (cyclin dependent kinase inhibitor 2C)
- IGBP1 (immunoglobulin binding protein 1)
- LOC105371212
- TACC1 (transforming acidic coiled-coil containing protein 1)
- CHTF8 (chromosome transmission fidelity factor 8)
- NR1I3 (nuclear receptor subfamily 1 group I member 3)
- C12orf43 (chromosome 12 open reading frame 43)
- ZC3HAV1 (zinc finger CCCH-type containing, antiviral 1)
- RNASET2 (ribonuclease T2)
- ZNF787 (zinc finger protein 787)
- GNG12 (G protein subunit gamma 12)
- MPHOSPH6 (M-phase phosphoprotein 6)
- MTMR6 (myotubularin related protein 6)
- DSC3 (desmocollin 3)
- EXOSC5 (exosome component 5)
- PRCC (proline rich mitotic checkpoint control factor)
- TRAPPC12 (trafficking protein particle complex subunit 12)
- DNAJC5 (DnaJ heat shock protein family (Hsp40) member C5)
- CIRBP (cold inducible RNA binding protein)
- LOC101928236 (uncharacterized LOC101928236)
- HSD17B7 (hydroxysteroid 17-beta dehydrogenase 7)
- ELP3 (elongator acetyltransferase complex subunit 3)
- NEDD1 (NEDD1 gamma-tubulin ring complex targeting factor)
- PKP4 (plakophilin 4)
- EXOSC1 (exosome component 1)
- GNA13 (G protein subunit alpha 13)
- PADI2 (peptidyl arginine deiminase 2)
- VPS13C (vacuolar protein sorting 13 homolog C)
- KDM2A (lysine demethylase 2A)
- ENO3 (enolase 3)
- CNBP (CCHC-type zinc finger nucleic acid binding protein)
- ITGAL (integrin subunit alpha L)
- NME2 (NME/NM23 nucleoside diphosphate kinase 2)
- CETN2 (centrin 2)
- SNCG (synuclein gamma)
- RNF11 (ring finger protein 11)
- VAMP4 (vesicle associated membrane protein 4)
- RANBP9 (RAN binding protein 9)
- RBMS3 (RNA binding motif single stranded interacting protein 3)
- IREB2 (iron responsive element binding protein 2)
- CSF3 (colony stimulating factor 3)
- ATOX1 (antioxidant 1 copper chaperone)
- WNK2 (WNK lysine deficient protein kinase 2)
- HYPK (huntingtin interacting protein K)
- MICALL1 (MICAL like 1)
- FAR1 (fatty acyl-CoA reductase 1)
- HSP90AB3P (heat shock protein 90 alpha family class B member 3, pseudogene)
- UBE2V2 (ubiquitin conjugating enzyme E2 V2)
- DDX5 (DEAD-box helicase 5)
- RBM3 (RNA binding motif protein 3)
- PSMB1 (proteasome 20S subunit beta 1)
- IRAK2 (interleukin 1 receptor associated kinase 2)
- PPIL3 (peptidylprolyl isomerase like 3)
- VTI1B (vesicle transport through interaction with t-SNAREs 1B)
- WDR26 (WD repeat domain 26)
